Disease: TOBACCO ADDICTION, SUSCEPTIBILITY TO (finding)
Species: Homo sapiens
Database: DisGeNET, all sources
UMLS: C1861063
Class: Finding

Score 0.3 or more (12):
CHRNA4 SLC6A3 BDNF CHRNA3 CHRNA5 CHRNB3 CYP2A6 CYP2B6 HINT1 CHRNA6 GABBR2 EGLN2
